Set: PRKACA
Species: Homo sapiens
Database: Enrichr library KEA 2015
Set type: substrates of a kinase
Resource: http://amp.pharm.mssm.edu/Enrichr

Genes (390):
AANAT ABCA1 ABCB1 ABCC8 ABCC9 ACACA ACLY ADD1 ADD2 ADD3 ADRB1 ADRB2 AHNAK AICDA AKAP12 AKAP13 AKAP9 ALOX5 ANXA1 APC APOBEC3G APPL1 AQP2 AQP5 ARFGEF1
ARHGDIA ARHGEF2 ARPP21 ASIC1 ATF1 ATF2 ATP1A1 ATP2B1 ATP6V1A ATXN1 AURKA AURKC AVPR2 BAD BCAM BIRC5 BRAF BRPS6KA3 BRSK2 CA9 CACNA1C CACNA1H CACNA1S CACNB2 CACNG2
CAD CAMKK1 CAPN2 CASP9 CAVIN1 CBX3 CCND1 CD44 CDC25B CDK16 CDKN2D CEBPB CETN1 CETN2 CFTR CGB3 CHCHD3 CIITA CLDN3 COL4A3 CREB1 CREM CRHR1 CSF2RB CSK
CSNK1A1 CTNNB1 CTPS1 CUL5 CUX1 CYP17A1 CYP3A4 DACT1 DAP3 DCX DES DLX3 DMTN DNAJC5 DNM1L DPYSL2 DSP DTNB DUOX1 DYNLRB1 EEF2K EIF2S2 EMD EN2 ERBB2
ESPL1 ESR1 ETV1 ETV5 EVL EZR FAS FCOR FGF2 FLNA FOS FRAT1 FXYD1 FYN GABRB1 GABRR1 GAD1 GATA3 GATA4 GFAP GFPT1 GFPT2 GJA5 GJB1 GJD2
GLI1 GLI3 GMFB GNA13 GNMT GP1BB GRIA1 GRIA4 GRK1 GRK2 GRK7 GRM5 GSK3A GSK3B GSTA4 GSTP1 GYS1 H1-1 H1-4 H3-3A H3C1 H3C2 HAND1 HCN4 HDAC5
HDAC8 HLA-A HMGCR HMGN1 HMGN2 HNRNPA1 HNRNPD HRAS HRH1 HSF1 HSP90AA1 HSPB1 HSPB6 HSPB8 INPP5D IRS1 ITCH ITGA4 ITGB4 ITPKA ITPR1 ITPR2 ITPR3 KCNA4 KCND2
KCNH2 KCNJ1 KCNJ11 KCNJ12 KCNJ13 KCNJ2 KCNJ3 KCNJ4 KCNJ5 KCNK18 KCNK3 KCNK9 KCNMA1 KCNN2 KCNN4 KCNQ1 KDELR1 KLF1 KSR1 LASP1 LCK LCP1 LIPE LRP1 LRP6
LRRK2 MAP1LC3A MAP1LC3B MAP2 MAP3K3 MAP4K1 MAPKAPK5 MAPT MARCKS MARK3 MBP MC4R MCOLN1 MEF2C MEF2D MIP MLXIPL MOS MSN MTOR MYBPC3 MYLK MYOM1 MYOM2 NACA
NAXE NCF1 NCOA3 NCOR1 NDE1 NDRG1 NDUFS4 NEDD4L NEFL NEFM NF2 NFATC1 NFATC4 NFE2 NFE2L1 NFKB1 NHERF1 NOLC1 NOS1 NOS3 NOXA1 NPR1 NR5A2 OPN4 PAH
PDC PDE10A PDE11A PDE3A PDE3B PDE4A PDE4B PDE4C PDE4D PDE5A PDLIM4 PFKFB2 PFKFB3 PHKA1 PHKG1 PHOX2A PIK3R1 PIN1 PIP5K1B PJA2 PKD1 PKD2 PLCB3 PLCG1 PLCL1
PLIN1 PLN POLD3 POU2F1 POU3F2 POU5F1 PPARGC1A PPP1R12A PPP1R14A PPP1R14C PPP1R17 PPP1R1A PPP1R1B PPP1R1C PPP1R3A PPP1R8 PPP1R9A PPP1R9B PPP2R5D PRKAA1 PRKACA PRKAR2B PRKD1 PSEN1 PSMC5
PTBP1 PTPN12 PTPN5 PTPN7 PTPRR RAF1 RAP1A RAP1B RAP1GAP RARA RASGRF1 RASGRP2 RASSF1 RB1 RELA RET RGS10 RGS13 RGS14 RHOA RIMS1 RPS19 RRAD RXRA RYR1
RYR2 SDC1 SEC14L2 SERPINF1 SGK1 SI SIK1 SLC23A2 SLC2A2 SLC4A4 SMTNL1 SNAI1 SNAP25 SNAPIN SOX9 SPTBN1 SRC SREBF1 SRF SRI SRSF1 SRY SSB STK11 STK24
STK3 STMN1 STMN2 SUFU SUN2 SYN1 SYN2 SYNE1 TAL1 TBXA2R TEAD1 TFAM TFAP2A TGM2 TH THOP1 TNNI3 TP53 TPH1 TPH2 TPPP TPR TRIM32 TRPM8 TRPV1
TRPV4 TRPV5 TTN TVB5 UHRF1 USP20 VASP VAX2 VDR VIM VTN WEE2 WT1 YWHAH YWHAZ
